Organism: Canis lupus familiaris
Source: Gene Ontology annotations
Aspect: molecular function
Evidence codes: IEA electronic annotation

Genes annotated directly (1):
- PARK7: enables, IEA

GO term: protein deglycase activity
Catalysis of the removal of a sugar or dicarbonyl from a glycated L-arginine, L-lysine or L-cysteine residue within proteins that have been attacked and modified by glyoxal or 2-oxopropanal.
Identifier: GO:0036524
Synonyms: glyoxylase III
Parent terms: is a hydrolase activity, acting on carbon-nitrogen (but not peptide) bonds, in linear amides; is a catalytic activity, acting on a protein
